# main axon

Organism: Macaca mulatta
Source: Gene Ontology annotations
Aspect: cellular component
Evidence codes: IBA biological aspect of ancestor; IEA electronic annotation

The main axonal trunk, as opposed to the collaterals; i.e., excluding collaterals, terminal, spines, or dendrites.

Genes annotated directly (2):
- C9orf72 (C9orf72-SMCR8 complex subunit): located in, IEA
- TRIM46 (tripartite motif containing 46): located in, IEA | is active in, IBA

Further genes annotated to more specific terms (38):
CNTNAP2, MYOC, TUBB4A, CNTNAP1, KCNA4, KCNQ3, DLG1, ROBO3, DAG1, DLG2, MGLL, MAP1A, MAP2, SCN9A, MBP, ERMN, ANK1, NAV1, KCNC1, SCN1A, KCNA1, HAPLN2, SPTBN1, KCNAB2, CHRNA7,
SPOCK1, SPTAN1, SLC1A2, KCNA2, CNTN2, DLG4, LRRC7, ROBO1, LGI3, DAGLA, ANK3, ROBO2, NCMAP

Identifier: GO:0044304
Synonyms: axon trunk
Parent terms: is a cellular anatomical structure; part of axon
Child terms with annotated genes: axolemma (8); node of Ranvier (9); internode region of axon (3); paranode region of axon (5); axon initial segment (15); varicosity (2); juxtaparanode region of axon (7)
